MP_ABNORMAL_COMMISSURAL_NEURON_AXON_GUIDANCE
Mus musculus, MSigDB 2026.2.Mm, Mammalian Phenotype Ontology

any anomaly in the signaling mechanisms that allow precise navigation and connections of commissural neuron axonal growth cones to effector tissues

Exact source: MP:0014751

Members (5):
- Robo2 (roundabout guidance receptor 2)
- Efnb2 (ephrin B2)
- Robo1 (roundabout guidance receptor 1)
- Dcc (DCC netrin 1 receptor)
- Robo3 (roundabout guidance receptor 3)
